coronary disease; hyperlipoproteinemia type ii
Homo sapiens, Harmonizome dataset GAD Gene-Disease Associations

disease cluster belonging to disease group cardiovascular (Genetic Association Database)

Set type: disease
Association: gene-disease associations curated from genetic association studies
Measurement: genetic association by data aggregation from genome-wide association and other genetic association studies

Genes (20):
ACE, ADD1, ADRA1A, ADRB1, ADRB2, AGT, AGTR1, ALOX5AP, APOA4, APOC3, CD93, CDKN2A, CDKN2B, CFH, CYP11B2, F2, GNB3, HNRNPUL1, OR13G1, PON2
